Compound: SALUBRINAL
Species: Homo sapiens
Database: Probes & Drugs

Targets (4):
- HPGD (15-hydroxyprostaglandin dehydrogenase): biochemical pActivity 4.4
- KMT2A (lysine methyltransferase 2A): biochemical pActivity 4.4
- MAPT (microtubule associated protein tau): biochemical pActivity 4.4
- MEN1 (menin 1): biochemical pActivity 4.4
